HEYL (hes related family bHLH transcription factor with YRPW motif like)
Homo sapiens, ChEA3 tissue library, osteoblast

Content: genes co-expressed with the factor in samples of this tissue

Co-expressed genes (300):
STK32B, ACAN, JAG1, PDE3A, SLC30A3, ATP2B2, IPCEF1, NOTCH3, CRIP1, REM1, C3orf70, SLCO1C1, ENPEP, KIT, LYVE1, RP11-95M15.2, KCNMB1, ID4, SLC12A6, CRYAB, TPPP3, ARSJ, C5orf58, EPPK1, DBNDD2,
RIPK4, ZNF469, TRPC6, SDC2, ADGRL3, HEY2, CHRM3, DSTN, HSPB2, EMILIN2, MYH11, RPE65, RP11-693N9.2, CAB39L, PCDH20, TAFA5, HMGN1P13, SASH1, ANK1, MOCS1, CD93, COL5A3, LASP1, AXIN2, HTR1B,
KRTAP6-1, CTD-2367A17.1, COX4I2, DAAM2, TRAV39, TNMD, SEL1L2, HSPA8P4, JADE3, PGAM1P5, CYTH3, PLPPR4, ITGA9, CCNYL1, OLFM2, POPDC1, TMTC2, CDR1, NTN4, RP11-397D21.1, YWHAH, PLCB1, KRT18P51, MYOCD, WFDC1,
MAMLD1, HSPB2-C11orf52, RP11-12A20.4, FGD4, SMURF1, MEF2C, PREB, GZMK, GRPR, MMP26, UGDH, TRIB2, HAPLN3, ACTA2, HHIP, ENTPD1, FITM2, CREB3L1, RP11-744K17.3, EPS8, ELN, LDB3, S1PR5, MTCL2, RP11-748H22.1,
AKAP6, CALM1, AL928654.7, EN1, HMGN2P19, ARHGAP17, POPDC2, TRIM5, FCRLB, KCNE4, ITGB1BP2, FAM228A, NPAS4, NFATC2, CGREF1, MSRB3, PKP1, SHC4, SCP2D1, MCAM, GCNT4, ITGA1, ZNF532, XK, IL17B,
MEOX2, FREM3, SYCP2, PHF20, FANCD2P2, PRMT2IP, CA4, FAM27E3, ARHGAP24, RP11-56M3.1, PRR5L, FOXC2, AKT3, NPTN, KRTAP7-1, OSTF1, CTNND2, MTMR2, ASB2, LRRN4, GPR183, APBA1, TUBBP9, RFPL3, EDNRA,
B3GALT2, ARSB, PLBD1, LPCAT4, CHSY3, GBX2, RNF152, LMO2, FERMT2, IVNS1ABP, SNRPCP13, ANXA6, LIN7A, INHBA, HNRNPA3P6, SLMAP, CFL2, NID2, MYO1C, MMP16, PPM1AP1, CUL1, SEPTIN5, HES1, RTL3,
JPH2, DYRK2, XYLT1, SCML1, CNTN6, BBOF1, COL4A1, C6orf132, KAZN, IL17D, CDKL5, LRRC8A, MYL9, KRT7, DACT1, RP11-129O7.2, LMOD1, AC027682.1, LIMD1, AC093724.2, ILK, USP13, ENAH, SPSB4, PPP1R14A,
CRACR2A, HES5, SNAI2, NT5C1A, TMSB4Y, BEND3P1, ENPP7P4, PYROXD1, IGSF23, FCRLA, RP11-116B13.1, ALDH1A3, PCDH1, DEUP1, RPL6P9, CH17-296N19.1, FBXO47, PRPS1P2, GJA4, SLC2A3P1, MYL10, TLN1, RTL8B, SLC1A4, DDAH1,
SPESP1, SHLD2, TRIM36, SRGAP2D, FUT4, PPM1L, GRP, RP11-119D9.4, LGMN, CASZ1, STK17A, FAM27B, RP2, RP11-203P23.2, RP11-356O24.1, POLR3D, NRXN3, TRAV8-2, DEFB123, GS1-111G14.1, OR51F5P, OR51P1P, RABEPKP1, RP11-226F19.1, RP11-228G3.1,
RP11-232D9.1, RP11-554D14.3, RP11-57G22.1, RP11-60E8.3, RPS5P7, TRBV25OR9-2, AC236040.1, SUN2, KRTAP20-4, MTND4P31, ARHGAP42, RHOBTB2, B3GLCT, APLP2, LSM11, RTN1, UBE2J1, RP11-673E1.3, ACOX3, MTND6P24, DIP2C, GSTM4, ZNF878, SNTG2, DSP,
NPM1P29, BZW1P2, FBXL22, MSRB1, RP11-266L9.3, VCL, ARCN1, OR9Q2, SLC22A24, RP11-317P15.6, MSN, GNA11, AP1S2P1, MIX23P2, IL17A, IZUMO3, RP11-408E1.1, RP11-686D22.2, RP11-77B22.1, RP3-406C18.1, WBP1LP12, HSPA8P20, RP11-96A1.4, HUNK, OR4K8P
